Organism: Homo sapiens
Source: Harmonizome dataset DISEASES Text-mining Gene-Disease Association Evidence Scores
Set type: disease
Association: gene-disease associations from automated text-mining of biomedical literature
Measurement: association by text-mining

Genes (32):
- SYP (synaptophysin)
- OLIG2 (oligodendrocyte transcription factor 2)
- FAM131B (family with sequence similarity 131 member B)
- KIAA1549 (KIAA1549)
- MYT1 (myelin transcription factor 1)
- RBFOX3 (RNA binding fox-1 homolog 3)
- MVP (major vault protein)
- IDH1 (isocitrate dehydrogenase (NADP(+)) 1)
- QKI (QKI, KH domain containing RNA binding)
- MIB1 (MIB E3 ubiquitin protein ligase 1)
- ABCC3 (ATP binding cassette subfamily C member 3)
- GFAP (glial fibrillary acidic protein)
- ABCG2 (ATP binding cassette subfamily G member 2 (JR blood group))
- ENO2 (enolase 2)
- PER3 (period circadian regulator 3)
- GRIN2A (glutamate ionotropic receptor NMDA type subunit 2A)
- CHEK2 (checkpoint kinase 2)
- TP53 (tumor protein p53)
- ABCC1 (ATP binding cassette subfamily C member 1 (ABCC1 blood group))
- MYB (MYB proto-oncogene, transcription factor)
- DCX (doublecortin)
- PCNA (proliferating cell nuclear antigen)
- AGO2 (argonaute RISC catalytic component 2)
- PPP1R12A (protein phosphatase 1 regulatory subunit 12A)
- NF1 (neurofibromin 1)
- CD34 (CD34 molecule)
- MOG (myelin oligodendrocyte glycoprotein)
- SMUG1 (single-strand-selective monofunctional uracil-DNA glycosylase 1)
- LGALS3 (galectin 3)
- NES (nestin)
- PRDM2 (PR/SET domain 2)
- NF2 (NF2, moesin-ezrin-radixin like (MERLIN) tumor suppressor)

Set: dysembryoplastic neuroepithelial tumor
